# HUNK (hormonally up-regulated Neu-associated kinase)

Organism: Homo sapiens
Source: KEA3, PhosphoSitePlus 2021 library
Content: substrates from PhosphoSitePlus

Substrates (1):
- ITM2A (integral membrane protein 2A)
